regulation of centromeric sister chromatid cohesion
Sus scrofa, Gene Ontology annotations

Any process that modulates the frequency, rate or extent of sister chromatid cohesion in the centromeric region of a chromosome.

Identifier: GO:0070602
Synonyms: regulation of sister chromatid cohesion at centromere
Parent terms: is a regulation of sister chromatid cohesion
Regulates: regulates centromeric sister chromatid cohesion
Child terms with annotated genes: regulation of maintenance of mitotic sister chromatid cohesion, centromeric (2)
Aspect: biological process
Evidence codes: IBA biological aspect of ancestor; IEA electronic annotation

Genes annotated directly (2):
- AXIN2 (axin 2): involved in, IBA; IEA
- CTNNB1 (catenin beta 1): involved in, IEA

Further genes annotated to more specific terms (2):
BUB1, NAA10
